Factor: Lhx5 (LIM homeobox protein 5)
Species: Mus musculus
Database: ChIP-Atlas target genes
Method: ChIP-seq peaks within 1 kb of the transcription start site, averaged over public experiments; at most 1,000 genes are listed

Genes ranked by mean peak score (7):
Oasl1, Mtrnr2l7, Lhx5, Spata31e2, Pax5, Pax2, Chrd
